Set: abnormality of the distal phalanx of the thumb
Species: Homo sapiens
Database: Harmonizome dataset HPO Gene-Disease Associations
Description: Any anomaly of the distal phalanx of thumb. (Human Phenotype Ontology, HP_0009617)
Link: http://compbio.charite.de/hpoweb/showterm?id=HP:0009617
Set type: phenotype
Association: gene-phenotype associations by mapping disease genes to disease phenotypes
Measurement: association by data aggregation

Genes (15):
- SLC26A2 (solute carrier family 26 member 2)
- FGFR2 (fibroblast growth factor receptor 2)
- GLI3 (GLI family zinc finger 3)
- PTCH2 (patched 2)
- KIF7 (kinesin family member 7)
- FLNB (filamin B)
- PTCH1 (patched 1)
- CREBBP (CREB binding lysine acetyltransferase)
- SUFU (SUFU negative regulator of hedgehog signaling)
- LMBR1 (limb development membrane protein 1)
- IHH (Indian hedgehog signaling molecule)
- CANT1 (calcium activated nucleotidase 1)
- FLNA (filamin A)
- HOXD13 (homeobox D13)
- CHSY1 (chondroitin sulfate synthase 1)
